tRNA methylthiolation
Escherichia coli K-12, Gene Ontology annotations

The addition of a methylthioether group (-SCH3) to a nucleotide in a tRNA molecule.

Identifier: GO:0035600
Parent terms: is a tRNA modification
Aspect: biological process
Evidence codes: IBA biological aspect of ancestor

Genes annotated directly (1):
- miaB (isopentenyl-adenosine A37 tRNA methylthiolase): involved in, IBA
